GO term: protein import into nucleus
Species: Mus musculus
Database: Gene Ontology annotations
Description: The directed movement of a protein from the cytoplasm to the nucleus.
Identifier: GO:0006606
Synonyms: establishment of protein localization to nucleus; protein import into cell nucleus; protein nucleus import; protein transport from cytoplasm to nucleus
Parent terms: is a intracellular protein transport; is a protein localization to nucleus; is a import into nucleus; is a establishment of protein localization to organelle
Child terms with annotated genes: NLS-bearing protein import into nucleus (17); ribosomal protein import into nucleus (3)
Aspect: biological process
Evidence codes: EXP inferred from experiment; IBA biological aspect of ancestor; IDA direct assay; IEA electronic annotation; IGI genetic interaction; IMP mutant phenotype; IPI physical interaction; ISA sequence alignment; ISO sequence orthology; ISS sequence or structural similarity

Genes annotated directly (78):
- Abra (actin-binding Rho activating protein): acts upstream of or within, IDA PMID:15798203
- Agap3 (ArfGAP with GTPase domain, ankyrin repeat and PH domain 3): acts upstream of or within, IMP PMID:16461359
- Atf2 (activating transcription factor 2): involved in, IDA (has input Atf2) PMID:32385399
- Bmal1 (basic helix-loop-helix ARNT like 1): acts upstream of or within, IDA PMID:12897057
- Cdkn1a (cyclin dependent kinase inhibitor 1A): acts upstream of or within, IMP PMID:11981756
- Cfl1 (cofilin 1, non-muscle): involved in, ISO; IEA
- Cry2 (cryptochrome circadian regulator 2): acts upstream of or within, IPI with Per2 PMID:15689618
- Cwh43 (cell wall biogenesis 43 C-terminal homolog): acts upstream of or within, IMP PMID:34380733
- Ddx5 (DEAD box helicase 5): acts upstream of or within, IGI with Hm629797 PMID:22665494
- Ddx56 (DEAD box helicase 56): acts upstream of or within, ISO
- Drd1 (dopamine receptor D1): acts upstream of or within, EXP (occurs in striatum neuron) PMID:18496528; IMP (occurs in striatum neuron) PMID:18496528
- Elavl1 (ELAV like RNA binding protein 1): involved in, IMP PMID:27609837
- Fam53a (family with sequence similarity 53, member A): acts upstream of or within, ISO PMID:11984880 | involved in, IBA
- Fgf9 (fibroblast growth factor 9): acts upstream of or within, IMP (occurs in Sertoli cell; occurs in gonad) PMID:15229180
- Gckr (glucokinase regulatory protein): acts upstream of or within, IMP PMID:10588736 | involved in, ISO; IEA
- Heatr3 (HEAT repeat containing 3): involved in, ISS; IBA; IEA; ISO
- Hikeshi (heat shock protein nuclear import factor): involved in, ISS; IBA; IEA; ISO
- Hspa8 (heat shock protein family A (Hsp70) member 8): involved in, ISO; IEA
- Il33 (interleukin 33): involved in, IDA PMID:32144162
- Ing1 (inhibitor of growth family, member 1): acts upstream of or within, IMP (occurs in mammary gland epithelial cell) PMID:12054579
- Ipo13 (importin 13): acts upstream of or within, ISO PMID:15964792 | involved in, IBA; ISO; IEA
- Ipo4 (importin 4): acts upstream of or within, ISO PMID:11823430 | involved in, IEA; IBA; ISO
- Ipo5 (importin 5): involved in, IEA; IBA; ISO
- Ipo7 (importin 7): acts upstream of or within, IDA PMID:11493596 | involved in, IBA
- Ipo9 (importin 9): acts upstream of or within, IDA PMID:11493596; ISA PMID:11823430 | involved in, IMP PMID:22323606; IBA; IEA; ISO
- Kcnq2 (potassium voltage-gated channel, subfamily Q, member 2): acts upstream of or within, IMP PMID:20885443
- Kcnq3 (potassium voltage-gated channel, subfamily Q, member 3): acts upstream of or within, IMP PMID:20885443
- Kpna1 (karyopherin subunit alpha 1): involved in, IEA; ISS
- Kpna2 (karyopherin subunit alpha 2): acts upstream of or within, IDA PMID:15689618; IDA PMID:15719015 | involved in, IEA; ISS; ISO
- Kpna3 (karyopherin subunit alpha 3): involved in, IEA; ISS
- Kpna4 (karyopherin subunit alpha 4): acts upstream of or within, IDA PMID:15689618 | involved in, IEA; ISO
- Kpna6 (karyopherin subunit alpha 6): acts upstream of or within, IDA PMID:15689618 | involved in, IEA; ISS
- Kpna7 (karyopherin subunit alpha 7): involved in, IEA; ISS
- Kpnb1 (karyopherin subunit beta 1): acts upstream of or within, IDA PMID:15689618; ISO PMID:15964792 | involved in, IEA; ISS; IBA; ISO
- Lmna (lamin A): acts upstream of or within, IMP (occurs in cardiac muscle cell; occurs in left ventricle cardiac muscle) PMID:14755333
- Lrrk2 (leucine-rich repeat kinase 2): acts upstream of or within, IDA PMID:27798112; IMP PMID:27798112
- Mbtps1 (membrane-bound transcription factor peptidase, site 1): acts upstream of or within, IDA PMID:15938716
- Med1 (mediator complex subunit 1): acts upstream of or within, IMP PMID:16828057; IMP PMID:17962186
- Mmp12 (matrix metallopeptidase 12): involved in, IMP PMID:24784232; IEA; ISO
- Nfkbia (nuclear factor of kappa light polypeptide gene enhancer in B cells inhibitor, alpha): acts upstream of or within, IDA PMID:11799106; ISO
- Nos3 (nitric oxide synthase 3, endothelial cell): acts upstream of or within, IMP (occurs in macrophage; has input Blvra) PMID:22042868
- Notch1 (notch 1): involved in, IDA (part of gene expression; part of T-helper 17 type immune response) PMID:28561022
- Nr4a1 (nuclear receptor subfamily 4, group A, member 1): acts upstream of or within, IMP PMID:35757735
- Nup155 (nucleoporin 155): acts upstream of or within, IMP (occurs in cardiac muscle cell; occurs in atrium cardiac muscle) PMID:19070573 | involved in, IBA
- Nup188 (nucleoporin 188): involved in, IBA; IEA; ISO
- Nup214 (nucleoporin 214): acts upstream of or within, IMP (occurs in epiblast cell) PMID:8896451 | involved in, IBA
- Nup62 (nucleoporin 62): involved in, IBA; ISO
- Nup98 (nucleoporin 98): involved in, IBA; ISO
- Nutf2 (nuclear transport factor 2): acts upstream of or within, IDA PMID:15689618 | involved in, IBA; ISO; IEA
- Phip (pleckstrin homology domain interacting protein): acts upstream of or within, IMP PMID:20816727
- Pik3r1 (phosphoinositide-3-kinase regulatory subunit 1): acts upstream of or within, IMP (occurs in fibroblast; has input Nfatc4) PMID:17242187
- Pml (promyelocytic leukemia): acts upstream of or within, IMP PMID:15356634
- Pola2 (polymerase (DNA directed), alpha 2): acts upstream of or within, IDA PMID:9584195
- Ppp3ca (protein phosphatase 3, catalytic subunit, alpha isoform): acts upstream of or within, IDA PMID:11782539; IMP (has input Tfeb) PMID:31637311 | involved in, ISO
- Ppp3r1 (protein phosphatase 3, regulatory subunit B, alpha isoform (calcineurin B, type I)): acts upstream of or within, IMP PMID:11439183
- Prickle1 (prickle planar cell polarity protein 1): involved in, IBA; ISO; IEA
- Pttg1ip (pituitary tumor-transforming 1 interacting protein): involved in, IBA; IEA; ISO
- Ran (RAN, member RAS oncogene family): acts upstream of or within, IDA PMID:11809816; IDA PMID:15689618 | involved in, ISS; IBA; IEA; ISO
- Ranbp6 (RAN binding protein 6): involved in, IEA; IBA
- Rasl2-9 (RAS-like, family 2, locus 9): involved in, IBA; ISO
- Rpain (RPA interacting protein): acts upstream of or within, ISO | involved in, IBA
- Six2 (sine oculis-related homeobox 2): acts upstream of or within, IDA PMID:16024294
- Six3 (sine oculis-related homeobox 3): acts upstream of or within, IDA PMID:16024294
- Snupn (snurportin 1): involved in, IEA
- Spg11 (SPG11, spatacsin vesicle trafficking associated): acts upstream of or within, IMP (has input Tfeb) PMID:31637311
- Sprn (shadow of prion protein): acts upstream of or within, IMP PMID:23360978 | involved in, IBA
- Sqstm1 (sequestosome 1): involved in, IDA (has input Atf2) PMID:32385399; IMP (has input Atf2) PMID:32385399
- Stat3 (signal transducer and activator of transcription 3): involved in, ISS; ISO
- Syk (spleen tyrosine kinase): acts upstream of or within, ISO PMID:23071339
- Tbk1 (TANK-binding kinase 1): acts upstream of or within, ISO
- Tmco6 (transmembrane and coiled-coil domains 6): involved in, IEA
- Tnpo1 (transportin 1): involved in, IEA; IBA; ISO
- Tnpo2 (transportin 2 (importin 3, karyopherin beta 2b)): acts upstream of or within, IMP (occurs in myoblast; has input Elavl1) PMID:17475777 | involved in, IEA; IBA
- Tnpo3 (transportin 3): involved in, ISS; IBA; IEA; ISO
- Traf3ip2 (TRAF3 interacting protein 2): involved in, IDA (part of gene expression; part of T-helper 17 type immune response) PMID:28561022
- Trp53 (transformation related protein 53): acts upstream of or within, IDA PMID:11799106
- Tsc2 (TSC complex subunit 2): acts upstream of or within, IMP PMID:10827137
- Txnip (thioredoxin interacting protein): acts upstream of or within, IMP PMID:18555775

Genes annotated directly: involved in, IEA; ISO (11):
- Stk4 (serine/threonine kinase 4)
- E2f3 (E2F transcription factor 3)
- Gpn3 (GPN-loop GTPase 3)
- Tert (telomerase reverse transcriptase)
- Bcl3 (B cell leukemia/lymphoma 3)
- 1700009N14Rik (RIKEN cDNA 1700009N14 gene)
- Gpn1 (GPN-loop GTPase 1)
- Sirt6 (sirtuin 6)
- Stk3 (serine/threonine kinase 3)
- Npm1 (nucleophosmin 1)
- Phb2 (prohibitin 2)

Genes annotated directly: involved in, ISO (6):
- Adar (adenosine deaminase, RNA-specific)
- Agt (angiotensinogen)
- Akt1 (Akt serine/threonine kinase 1)
- Dyrk1a (dual-specificity tyrosine phosphorylation regulated kinase 1a)
- Nfatc3 (nuclear factor of activated T cells, cytoplasmic, calcineurin dependent 3)
- Tpr (translocated promoter region, nuclear basket protein)

Genes annotated directly: involved in, IBA (17):
Nup107 Pom121 Ipo11 Nup93 Ipo8 Pttg1ip2 Fam53c Pom121l2 Nup153 Nup88 Nup85 Nup133 Nup62cl Nup160 Sec13 Nup50 Fam53b

Genes annotated directly: involved in, ISS; IEA; ISO (4):
Appl2, Eif4enif1, Appl1, Akirin2

Shown not to apply (1):
- Tpr : involved in, ISS

Complexes and other annotated entities (5):
- Importin complex, KPNA1 variant: involved in, ISS
- Importin complex, KPNA2 variant: involved in, ISS
- Importin complex, KPNA3 variant: involved in, ISS
- Importin complex, KPNA7 variant: involved in, ISS
- Importin complex, KPNA6 variant: involved in, ISS

Further genes annotated to more specific terms (7):
- Insig1 (insulin induced gene 1)
- Nup35 (nucleoporin 35)
- Mbtps2 (membrane-bound transcription factor peptidase, site 2)
- Nup54 (nucleoporin 54)
- Ranbp2 (RAN binding protein 2)
- Insig2 (insulin induced gene 2)
- Pck1 (phosphoenolpyruvate carboxykinase 1, cytosolic)
